Relations of Homo sapiens CD8A in curated interaction databases, through Pathway Commons

CD8A interacts with B2M (BIND) [PMID 9177355]; CACYBP (IntAct/BioGRID) [PMID 21988832]; CALR (IntAct/BioGRID) [PMID 29997244]; CD1A (HPRD) [PMID 2701945]; CD1B (HPRD) [PMID 2701945]; CD1C (HPRD) [PMID 2701945]; CD3D (BioGRID) [PMID 12215456]; CD59 (BioGRID) [PMID 1377690]; CD8B (BioGRID/HPRD) [PMID 9550407, 10809759]; CDK1 (IntAct/BioGRID) [PMID 21988832]; CHD4 (HPRD) [PMID 9790534]; COPA (BioGRID) [PMID 25894502]; EIF3A (HPRD) [PMID 9790534]; HDAC1 (HPRD) [PMID 9790534]; HDAC2 (HPRD) [PMID 9790534]; HLA-A (BioGRID/HPRD) [PMID 9177355, 10809759]; HLA-B (IntAct/BioGRID/HPRD) [PMID 9331948, 10809759, 12853576]; HLA-C (IntAct/BioGRID) [PMID 10809759, 12853576]; HLA-G (IntAct/BioGRID) [PMID 1908512, 10809759, 12853576]; HSPA5 (BioGRID) [PMID 33961781]; LAT (HPRD) [PMID 10562325]; LCK (HPRD) [PMID 8814252, 14500983]; LGALS1 (HPRD) [PMID 10490978]; LNX1 (BioGRID) [PMID 22045731]; LNX2 (BioGRID) [PMID 22045731].
CD8A interacts with MBD2 (HPRD) [PMID 9790534]; MBD3 (HPRD) [PMID 9790534]; MTA2 (HPRD) [PMID 9790534]; NPTX1 (BioGRID) [PMID 33961781]; PTPRC (BioGRID) [PMID 1834739]; RBBP4 (HPRD) [PMID 9790534]; RBBP7 (HPRD) [PMID 9790534]; SAP30 (HPRD) [PMID 9790534]; SIN3A (HPRD) [PMID 9790534]; SLF1 (BioGRID) [PMID 33961781]; SREK1 (HPRD) [PMID 14559993]; SRSF1 (HPRD) [PMID 10022843].
CD8A is in a complex with CD8B (IntAct) [PMID 14681455, 17145893, 22081144]; LCK (CORUM) [PMID 11034334].